# autosomal dominant intellectual developmental disorder 44

Organism: Xenopus tropicalis
Source: Alliance of Genome Resources disease annotations
Evidence codes: IEA electronic annotation

An autosomal dominant intellectual developmental disorder that has material basis in an autosomal dominant mutation of the TRIO gene on chromosome 5p15.2.

Associated genes (1):
- trio (trio Rho guanine nucleotide exchange factor): implicated via orthology, IEA based on TRIO (Hsa)

Identifier: DOID:0070074
Synonyms: autosomal dominant intellectual developmental disorder 44 with microcephaly; autosomal dominant mental retardation 44; autosomal dominant non-syndromic intellectual disability 44; Mercer-Ba syndrome; MICROGNATHIA-RECURRENT INFECTIONS-BEHAVIORAL ABNORMALITIES-MILD INTELLECTUAL DISABILITY SYNDROME; MRD44
Parent terms: is a autosomal dominant intellectual developmental disorder
